Uterus-nk Cell
Homo sapiens, Enrichr library Tabula Sapiens

Set type: marker genes of a cell type
Resource: https://tabula-sapiens-portal.ds.czbiohub.org/

Genes (100):
RPL9, RPL18, RPS23, CTSW, RPL21, RPS27A, RPS16, RPL7A, UBA52, HLA-B, RPS9, RPS15, H3-3B, RPS5, PTMA, RPL29, RPL32, FAU, EEF1A1, RPS19, VIM, RPS13, CD7, RPL15, SRGN,
RPL39, B2M, MT-ND3, RPS3, TMSB10, MT-ND2, MT-CO3, RPL8, COTL1, RPL35A, HSPA1A, RPL35, RPS26, RPS18, FTH1, RPL19, RPL6, RPL11, RPL37A, RPL34, RPL26, MT-ND5, RPL30, GNLY, RPL10A,
RPLP1, RPS15A, TMSB4X, HLA-C, RPL23A, RPS21, ACTG1, RPL36, NKG7, TPT1, RPS8, RPL18A, EIF1, RPS7, TSC22D3, AREG, RPL3, RPS14, MT-CYB, BTG1, RPL28, RPS3A, RPL13A, HSP90AA1, RPS6,
GZMA, SH3BGRL3, RPL14, RPS29, HSP90AB1, RPS24, CALM1, GAPDH, RPS27, GZMB, IFITM2, RPL12, RPS2, RPLP2, HLA-A, MT-ND4, JUND, MT-CO2, RPL41, RPSA, RPS28, RPL37, RPS4X, MT-CO1, MT-ATP6
